ATF4
Homo sapiens, Harmonizome dataset Pathway Commons Protein-Protein Interactions

activating transcription factor 4. This gene encodes a transcription factor that was originally identified as a widely expressed mammalian DNA binding protein that could bind a tax-responsive enhancer element in the LTR of HTLV-1. The encoded protein was also isolated and characterized as the cAMP-response element binding protein 2 (CREB-2). The protein encoded by this gene belongs to a family of DNA-binding proteins that includes the AP-1 family of transcription factors, cAMP-response element binding proteins (CREBs) and CREB-like proteins. These transcription factors share a leucine zipper region that is involved in protein-protein interactions, located C-terminal to a stretch of basic amino acids that functions as a DNA binding domain. Two alternative transcripts encoding the same protein have been described. Two pseudogenes are located on the X chromosome at q28 in a region containing a large inverted duplication. [provided by RefSeq, Sep 2011] (NCBI Entrez Gene Database, 468)

Link: http://www.ncbi.nlm.nih.gov/gene/468
Set type: interacting protein
Association: protein-protein associations from low-throughput or high-throughput protein-protein interaction data
Measurement: association by data aggregation

Genes (80):
- APH1A (aph-1A gamma-secretase subunit)
- APP (amyloid beta precursor protein)
- ASB7 (ankyrin repeat and SOCS box containing 7)
- ATF2 (activating transcription factor 2)
- ATF3 (activating transcription factor 3)
- ATF7 (activating transcription factor 7)
- BATF (basic leucine zipper ATF-like transcription factor)
- BATF2 (basic leucine zipper ATF-like transcription factor 2)
- BATF3 (basic leucine zipper ATF-like transcription factor 3)
- BTRC (beta-transducin repeat containing E3 ubiquitin protein ligase)
- CCDC106 (coiled-coil domain containing 106)
- CEBPA (CCAAT enhancer binding protein alpha)
- CEBPB (CCAAT enhancer binding protein beta)
- CEBPD (CCAAT enhancer binding protein delta)
- CEBPE (CCAAT enhancer binding protein epsilon)
- CEBPG (CCAAT enhancer binding protein gamma)
- CKAP4 (cytoskeleton associated protein 4)
- CREB3 (cAMP responsive element binding protein 3)
- CREB5 (cAMP responsive element binding protein 5)
- CREBBP (CREB binding lysine acetyltransferase)
- CREBZF (CREB/ATF bZIP transcription factor)
- DAPK3 (death associated protein kinase 3)
- DDIT3 (DNA damage inducible transcript 3)
- DISC1 (DISC1 scaffold protein)
- E2F1 (E2F transcription factor 1)
- EGLN3 (egl-9 family hypoxia inducible factor 3)
- EIF2A (eukaryotic translation initiation factor 2A)
- EP300 (EP300 lysine acetyltransferase)
- FBXW11 (F-box and WD repeat domain containing 11)
- FOS (Fos proto-oncogene, AP-1 transcription factor subunit)
- FOSB (FosB proto-oncogene, AP-1 transcription factor subunit)
- FOSL1 (FOS like 1, AP-1 transcription factor subunit)
- GABBR1 (gamma-aminobutyric acid type B receptor subunit 1)
- GABBR2 (gamma-aminobutyric acid type B receptor subunit 2)
- GPS2 (G protein pathway suppressor 2)
- GTF2A1L (general transcription factor IIA subunit 1 like)
- GTF2B (general transcription factor IIB)
- GTF2F2 (general transcription factor IIF subunit 2)
- HAUS7 (HAUS augmin like complex subunit 7)
- HK3 (hexokinase 3)
- HLF (HLF transcription factor, PAR bZIP family member)
- HNF4A (hepatocyte nuclear factor 4 alpha)
- JUN (Jun proto-oncogene, AP-1 transcription factor subunit)
- JUNB (JunB proto-oncogene, AP-1 transcription factor subunit)
- KAT2B (lysine acetyltransferase 2B)
- LDOC1 (LDOC1 regulator of NFKB signaling)
- LMNB1 (lamin B1)
- MAF (MAF bZIP transcription factor)
- MAFB (MAF bZIP transcription factor B)
- MAP2K7 (mitogen-activated protein kinase kinase 7)
- MAPK1 (mitogen-activated protein kinase 1)
- MAPK3 (mitogen-activated protein kinase 3)
- MAX (MYC associated transcriptional regulator X)
- MDM2 (MDM2 proto-oncogene)
- MPZL2 (myelin protein zero like 2)
- MYC (MYC proto-oncogene, bHLH transcription factor)
- NEK6 (NIMA related kinase 6)
- NFE2 (nuclear factor, erythroid 2)
- NFE2L1 (NFE2 like bZIP transcription factor 1)
- NFE2L2 (NFE2 like bZIP transcription factor 2)
- NFKBIA (NFKB inhibitor alpha)
- POLR2C (RNA polymerase II subunit C)
- PTCD3 (pentatricopeptide repeat domain 3)
- RELA (RELA proto-oncogene, NF-kB subunit)
- REPS1 (RALBP1 associated Eps domain containing 1)
- RPS6 (ribosomal protein S6)
- RPS6KA3 (ribosomal protein S6 kinase A3)
- SNAP29 (synaptosome associated protein 29)
- SRA1 (steroid receptor RNA activator 1)
- SUMO2 (small ubiquitin like modifier 2)
- TAF1 (TATA-box binding protein associated factor 1)
- TBP (TATA-box binding protein)
- TGM2 (transglutaminase 2)
- TREX2 (three prime repair exonuclease 2)
- TRIB3 (tribbles pseudokinase 3)
- TRIM24 (tripartite motif containing 24)
- TTR (transthyretin)
- UBC (ubiquitin C)
- ZNF212 (zinc finger protein 212)
- ZNF226 (zinc finger protein 226)
